ZNF79 (Homo sapiens): relations recorded in curated interaction databases

ZNF79 interacts with APEX1 (BioGRID) [PMID 28986522]; CTBP2 (BioGRID) [PMID 30585266]; FGF12 (IntAct/BioGRID) [PMID 32296183]; KRT34 (IntAct/BioGRID) [PMID 32296183]; KRTAP10-3 (BioGRID) [PMID 25416956]; KRTAP10-8 (IntAct/BioGRID) [PMID 32296183]; KRTAP6-3 (BioGRID) [PMID 32296183]; MDFI (IntAct/BioGRID) [PMID 25416956]; TRIM27 (IntAct/BioGRID) [PMID 25416956]; VIRMA (BioGRID) [PMID 29507755]; YJU2B (IntAct/BioGRID) [PMID 32296183]; ZBTB24 (IntAct/BioGRID) [PMID 32296183].